# specification of animal organ identity

Organism: Homo sapiens
Source: miEAA, miRPathDB GO Biological process mature

microRNAs (6):
hsa-miR-133b hsa-miR-214-3p hsa-miR-34a-3p hsa-miR-3619-3p hsa-miR-448 hsa-miR-561-3p
